# PMC2556695-1476-4598-7-66-S2.xls-DBTRG dataset-DBTRG Dataset List Of Significantly P 0 05 Up- And Down-Regulated Genes The Data Were Ordered On The Base Of The PVal FDR Adjusted Column

Organism: Homo sapiens
Source: Enrichr library Rummagene signatures
Set type: gene sets mined from supplementary tables of open-access papers
Resource: https://rummagene.com/

Labelled up (108):
ADK, AREG, ATF3, BCL2L13, BIRC5, CALB1, CAST, CCNA2, CDC45, CDH2, CDH4, CDKN1A, CES2, CNR1, CPSF4, DDB2, DDIT3, DTYMK, DUSP5, EDIL3, EGR1, EGR2, EGR3, ERRFI1, ESM1,
FDXR, FEN1, FERMT1, FUCA1, GADD45A, GEM, GRN, GSDME, H1-0, H2AZ1, H2BC5, HMGA1, HMGB1, ID1, JAG1, KIF2C, KLF10, KLF5, KPNA2, LDHA, LOXL2, LY96, MAGED1, MAMLD1, MAP3K14,
MCL1, MCM2, MCM3, MCM7, MMP1, MMP10, MNDA, MTREX, NKX2-5, NUSAP1, PBK, PCLAF, PHLDA2, PLOD2, PPA2, PPIF, PPP1R15A, PRC1, PRNP, PRODH, PXDN, PYHIN1, RBM3, RGS2, RRM1,
RRM2, RWDD2B, SAT1, SERTAD1, SLBP, SLCO1B1, SLCO1B3, SLCO1B7, SOX3, SPOCK1, SRSF2, STMN1, TFDP1, TFDP3, TFRC, TGFBI, TK1, TM7SF2, TOPORS, TP53INP1, TRA2B, TRIAP1, TRIB3, TRIM26, TSPAN8,
TXNIP, TYMS, UBE2C, UBE2T, UHRF1, USP1, YARS1, ZWINT

Study: PMC2556695
